Structure: oocyte (part 1 of 2)
Species: Mus musculus
Database: Alliance of Genome Resources curated wild-type expression
Identifier: EMAPA:31025
Parent terms: is a meiotic germ cell of ovary; part of ovigerous cord
Child terms with annotated genes: oocyte of secondary follicle (53); oocyte of atretic follicle (3); primary oocyte (350); secondary oocyte (569); oocyte of antral follicle (35)
Aspect: anatomical structure
Further genes annotated only to more specific terms: 434

Genes expressed here (1207):
- Pafah1b1: (TS28, western) PMID:12950100
- Tjp2: (TS28, immunohistochemistry) PMID:21601268
- Fosl2 (fos-like antigen 2): (TS28, RT-PCR) PMID:20412781
- Faf1: (TS28, immunohistochemistry) PMID:18303090
- Hinfp: (TS28, RT-PCR) PMID:20412781; (TS28, knock-in reporter) PMID:27609454
- Brd7: (TS28, RT-PCR) PMID:20412781
- Zfp280d: (TS28, RT-PCR) PMID:20412781
- Zkscan1: (TS28, RT-PCR) PMID:20412781
- Wnt7a (WNT family member 7A): (TS28, RT-PCR) PMID:18351675; (TS28, immunohistochemistry) PMID:18351675
- Phtf1: (TS28, RT-PCR) PMID:20412781
- Plcb3: (TS28, immunohistochemistry) PMID:9883896
- Gpx1: (TS28, RT-PCR) PMID:10421798
- Fzd5: (TS28, RT-PCR) PMID:18351675; (TS28, immunohistochemistry) PMID:18351675
- Smn1: (TS28, RT-PCR) PMID:20412781
- Zfp639: (TS28, RT-PCR) PMID:20412781
- Zbtb44: (TS28, RT-PCR) PMID:20412781
- Thra (thyroid hormone receptor alpha): (TS28, RT-PCR) PMID:20412781
- Dnmt3b: (TS28, RT-PCR) PMID:23293288
- Fzd7: (TS28, RT-PCR) PMID:18351675
- Zdhhc21: (TS28, RT-PCR) PMID:20412781
- Phc1: (TS28, RT-PCR) PMID:20412781
- Klf11: (TS28, RT-PCR) PMID:20412781
- Zfp472: (TS28, RT-PCR) PMID:20412781
- Mybl1: (TS28, RT-PCR) PMID:20412781
- Iqgap2 (IQ motif containing GTPase activating protein 2): (TS28, RT-PCR) PMID:14516655
- Map2k2: (TS28, RT-PCR) PMID:15305288
- Zfp57: (TS28, RT-PCR) PMID:20412781; (TS28, RNA in situ) PMID:18854139
- Wee2: (TS28, RNA in situ) PMID:17567914
- Mynn: (TS28, RT-PCR) PMID:20412781
- Mxd1: (TS28, RT-PCR) PMID:20412781
- Zbtb22: (TS28, RT-PCR) PMID:20412781
- Ints12: (TS28, RT-PCR) PMID:20412781
- Toe1: (TS28, RT-PCR) PMID:20412781
- Msh6 (mutS homolog 6): (TS28, RT-PCR) PMID:20412781
- Myt1l: (TS28, RT-PCR) PMID:20412781
- Ncor1: (TS28, RT-PCR) PMID:20412781
- Cpsf4: (TS28, RT-PCR) PMID:20412781
- Hmg20a: (TS28, RT-PCR) PMID:20412781
- Ybx1: (TS28, RT-PCR) PMID:9883581; (TS28, northern) PMID:9883581
- Tomm6: (TS28, RT-PCR) PMID:20412781
- Zbtb24: (TS28, RT-PCR) PMID:20412781
- Exosc1: (TS28, immunohistochemistry) PMID:37940010
- Prdm1: (TS28, RT-PCR) PMID:20412781
- Jun: (TS28, RT-PCR) PMID:20412781
- Ccar1: (TS28, RT-PCR) PMID:20412781
- Klf6: (TS28, RT-PCR) PMID:20412781
- Cnot2: (TS28, RT-PCR) PMID:20412781
- Pou5f1: (TS28, RNA in situ) PMID:2357966; (TS28, RNA in situ) PMID:22447323; 7 more
- Mafg: (TS28, RT-PCR) PMID:20412781
- Tbpl1: (TS28, RT-PCR) PMID:20412781
- Nek2: (TS28, RT-PCR) PMID:15479717; (TS28, western) PMID:15479717
- Sp1: (TS28, RT-PCR) PMID:9041129; (TS28, RT-PCR) PMID:20412781
- Skp1: (TS28, RT-PCR) PMID:20412781
- Stk10: (TS28, RNA in situ) PMID:8956278
- Hmgb1: (TS28, immunohistochemistry) PMID:9767109; (TS28, RT-PCR) PMID:20412781
- Zfp84: (TS28, RT-PCR) PMID:20412781
- Pbrm1: (TS28, RT-PCR) PMID:20412781
- Stag3: (TS28, RT-PCR) PMID:21690297
- Stx2: (TS28, RT-PCR) PMID:15685636
- Kit: (TS25, immunohistochemistry) PMID:23831378; (TS26, immunohistochemistry) PMID:23831378; 7 more
- Zfp809: (TS28, RT-PCR) PMID:20412781
- Zkscan8: (TS28, RT-PCR) PMID:20412781
- Pde3a: (TS28, RT-PCR) PMID:23894536
- E330034G19Rik (RIKEN cDNA E330034G19 gene): (TS28, RNA in situ) PMID:17567914
- Mapk1: (TS28, western) PMID:19298784
- Fzd4: (TS28, immunohistochemistry) PMID:18351675; (TS28, RT-PCR) PMID:18351675
- Zdhhc13: (TS28, RT-PCR) PMID:20412781
- Upf1: (TS28, RT-PCR) PMID:11152657
- Zfp655: (TS28, RT-PCR) PMID:20412781
- Sirt5: (TS28, RT-PCR) PMID:20644252
- Phf10: (TS28, RT-PCR) PMID:20412781
- Ubb: (TS28, RT-PCR) PMID:21690297
- Slc7a6: (TS28, RT-PCR) PMID:37669129
- Zmynd11: (TS28, RT-PCR) PMID:20412781
- Cox5b: (TS28, RT-PCR) PMID:16291927
- Hoxc9: (TS28, RT-PCR) PMID:21567651
- Yy1: (TS28, RT-PCR) PMID:20412781; (TS28, immunohistochemistry) PMID:10490658
- Ikzf2: (TS28, RT-PCR) PMID:20412781
- Mapk3 (mitogen-activated protein kinase 3): (TS28, RT-PCR) PMID:15305288; (TS28, western) PMID:19298784
- Phf14: (TS28, RT-PCR) PMID:20412781
- Lztr1: (TS28, RT-PCR) PMID:20412781
- Zfp644: (TS28, RT-PCR) PMID:20412781
- Rxra: (TS28, RT-PCR) PMID:20412781
- Slc30a3: (TS28, RT-PCR) PMID:25143461
- Prmt5: (TS28, immunohistochemistry) PMID:21159818
- Sox6 (SRY (sex determining region Y)-box 6): (TS28, RT-PCR) PMID:20412781
- Lims2 (LIM and senescent cell antigen like domains 2): (TS28, RT-PCR) PMID:20412781
- Hey1: (TS28, RT-PCR) PMID:20412781
- Smad1: (TS28, RT-PCR) PMID:20412781
- Nanos2: (TS28, knock-in reporter) PMID:16806845; (TS28, RNA in situ) PMID:16806845
- Ldb2: (TS28, RT-PCR) PMID:20412781
- Hdac1 (histone deacetylase 1): (TS28, RT-PCR) PMID:18501342; (TS28, immunohistochemistry) PMID:18501342; 1 more
- Strn3: (TS28, RT-PCR)
- Aasdhppt: (TS28, RT-PCR)
- Foxj2: (TS28, RT-PCR) PMID:20412781
- Sox2: (TS28, immunohistochemistry) PMID:12514105; (TS28, RT-PCR) PMID:20412781
- Cdx2: (TS28, RT-PCR) PMID:23353788; (TS28, RT-PCR) PMID:17242206
- Cpe: (TS28, western) PMID:16163737; (TS28, RT-PCR) PMID:16163737
- Prr3: (TS28, RT-PCR) PMID:20412781
- H2az1: (TS28, RT-PCR) PMID:28663368; (TS28, RT-PCR) PMID:23904512
- Obox1: (TS28, RT-PCR) PMID:20412781
- Aldh3a1 (aldehyde dehydrogenase family 3, subfamily A1): (TS28, RT-PCR) PMID:12128098
- Rac1 (Rac family small GTPase 1): (TS28, immunohistochemistry) PMID:14516655; (TS28, RT-PCR) PMID:14516655
- Cyp51: (TS26, immunohistochemistry) PMID:30420384; (TS27, immunohistochemistry) PMID:30420384
- Khdc1a: (TS28, immunohistochemistry) PMID:20668163
- Baz1a: (TS28, RT-PCR) PMID:20412781
- Id2: (TS28, RT-PCR) PMID:20412781
- Glyr1: (TS28, RT-PCR) PMID:20412781
- Dmc1: (TS24, immunohistochemistry) PMID:31256246; (TS25, immunohistochemistry) PMID:31453335
- Gtsf1: (TS28, immunohistochemistry) PMID:18706558; (TS28, RT-PCR) PMID:17919994
- Sycp2: (TS25, immunohistochemistry) PMID:29329290
- Zfp64: (TS28, RT-PCR) PMID:20412781
- Zfp40: (TS28, RNA in situ) PMID:8432396
- Trp53: (TS27, immunohistochemistry) PMID:29242197; (TS23, immunohistochemistry) PMID:29242197; 2 more
- Map2k5: (TS28, RT-PCR) PMID:15305288
- Eif3h: (TS28, RT-PCR) PMID:20412781
- Acvr2a: (TS28, RNA in situ) PMID:7748787; (TS28, northern) PMID:7748787
- Cnn2: (TS28, immunohistochemistry) PMID:38336796
- Map2k1: (TS28, RT-PCR) PMID:15305288
- E2f2: (TS28, RT-PCR) PMID:20412781
- Sirt6 (sirtuin 6): (TS28, RT-PCR) PMID:20644252
- Trim24: (TS28, RT-PCR) PMID:20412781; (TS28, RNA in situ) PMID:10525195
- Ap2b1: (TS28, RT-PCR) PMID:12383505
- Ipo11: (TS28, RT-PCR)
- Fos: (TS28, RT-PCR) PMID:21248291; (TS28, RT-PCR) PMID:20412781; 1 more
- Mael: (TS28, RT-PCR) PMID:20412781
- Tgfbr3: (TS28, RT-PCR) PMID:19539053; (TS28, RNA in situ) PMID:19539053; 5 more
- Zbed4: (TS28, RT-PCR) PMID:20412781
- Mkrn1: (TS28, RT-PCR) PMID:20412781
- Gtf2e1: (TS28, RT-PCR) PMID:20412781
- Tert: (TS28, RT-PCR) PMID:20412781
- Zc3h10: (TS28, RT-PCR) PMID:20412781
- Uri1: (TS28, RT-PCR) PMID:20412781
- Elf1: (TS28, RT-PCR) PMID:20412781
- Rora: (TS28, RT-PCR) PMID:20412781
- Adcy3: (TS28, RT-PCR) PMID:23894536
- Bcl2l10: (TS28, RNA in situ) PMID:19439730
- Ankrd17: (TS28, knock-in reporter) PMID:11165478
- Drap1: (TS28, RT-PCR) PMID:20412781
- Esr2: (TS28, RT-PCR) PMID:10426580
- Slc30a1 (solute carrier family 30 (zinc transporter), member 1): (TS28, RT-PCR) PMID:25143461
- Klf3: (TS28, RT-PCR) PMID:20412781
- Kdm6a: (TS28, RT-PCR) PMID:20412781
- Dtl: (TS28, RT-PCR) PMID:28818995; (TS28, RT-PCR) PMID:17107960
- Plxnc1: (TS28, RT-PCR) PMID:20412781
- Vezf1: (TS28, RT-PCR) PMID:20412781
- Egr1: (TS28, RT-PCR) PMID:20412781
- Sirt2: (TS28, RT-PCR) PMID:20644252
- Fzd6: (TS28, RT-PCR) PMID:18351675
- Rfx2: (TS28, RT-PCR) PMID:20412781
- Celf1: (TS28, knock-in reporter) PMID:17130239
- E2f4: (TS28, RT-PCR) PMID:20412781
- Elf3: (TS28, RT-PCR) PMID:20412781
- Cpt1b: (TS28, RT-PCR) PMID:20686180
- Creb3l4: (TS28, RT-PCR) PMID:20412781
- Mir370: (TS28, RT-PCR) PMID:23399934
- Nup42: (TS28, RT-PCR) PMID:20412781
- Dop1b: (TS28, RT-PCR) PMID:20412781
- Fgf8: (TS28, RT-PCR) PMID:16470835
- Nlk: (TS28, immunohistochemistry) PMID:18351675
- Fzd8: (TS28, RT-PCR) PMID:18351675
- Zfp598: (TS28, RT-PCR) PMID:20412781
- Zfp346: (TS28, RT-PCR) PMID:20412781
- Zfp36l2: (TS28, RT-PCR) PMID:20412781
- Lsm14a: (TS27, immunohistochemistry) PMID:17189423
- E2f5: (TS28, RT-PCR) PMID:20412781
- Atf4 (activating transcription factor 4): (TS28, RT-PCR) PMID:20412781
- Mbnl3: (TS28, RT-PCR) PMID:20412781
- Bhmt: (TS28, RT-PCR) PMID:22847001
- Kitl: (TS25, immunohistochemistry) PMID:23831378
- Pomt1: (TS28, RT-PCR) PMID:24297939
- Hmgxb3: (TS28, RT-PCR) PMID:20412781
- Ing2: (TS28, RT-PCR) PMID:20412781
- Nr2f2: (TS28, RT-PCR) PMID:20412781
- Il6st: (TS28, immunohistochemistry) PMID:12900446
- Tbpl2: (TS28, RNA in situ) PMID:16412700
- Zfp282: (TS28, RT-PCR) PMID:20412781
- Chtf18 (CTF18, chromosome transmission fidelity factor 18): (TS28, immunohistochemistry) PMID:18250106
- Duxbl1: (TS28, RT-PCR) PMID:20412781
- Aicda: (TS28, RT-PCR) PMID:15448152
- Klf9: (TS28, RT-PCR) PMID:20412781
- Fiz1: (TS28, RT-PCR) PMID:20412781
- Bhlhe40: (TS28, RT-PCR) PMID:20412781
- Pecam1: (TS28, RT-PCR) PMID:14678824
- Zyx: (TS28, RT-PCR) PMID:20412781
- Phf19: (TS28, RT-PCR) PMID:20412781
- Dr1: (TS28, RT-PCR) PMID:20412781
- Rpl19: (TS28, RT-PCR) PMID:10426580
- Stat4: (TS28, RT-PCR) PMID:20412781
- Ncoa3: (TS28, RT-PCR) PMID:20412781
- Serpine1: (TS28, RT-PCR) PMID:23894536
- Trip6: (TS28, RT-PCR) PMID:20412781
- Wnt11: (TS28, immunohistochemistry) PMID:18351675; (TS28, RT-PCR) PMID:18351675
- Dazl (deleted in azoospermia-like): (TS28, immunohistochemistry) PMID:9288969
- B4galt2 (UDP-Gal:betaGlcNAc beta 1,4- galactosyltransferase, polypeptide 2): (TS28, RT-PCR) PMID:19539053
- Ehf: (TS28, RT-PCR) PMID:20412781
- Iws1: (TS28, RT-PCR) PMID:30208029
- Rxrb: (TS28, RT-PCR) PMID:20412781
- Prickle3: (TS28, RT-PCR) PMID:20412781
- Mbtd1: (TS28, RT-PCR) PMID:15237213
- Tfap2e: (TS28, RT-PCR) PMID:16672719
- Zwint: (TS28, RT-PCR)
- Clcnka: (TS28, RT-PCR) PMID:23115349
- Ppard: (TS28, RT-PCR) PMID:20412781
- Taf12: (TS28, RT-PCR) PMID:20412781
- Aire: (TS28, RT-PCR) PMID:20412781
- Sox5: (TS28, RT-PCR) PMID:20412781
- Mir1a-2: (TS28, RT-PCR) PMID:23571754
- Slc30a5: (TS28, RT-PCR) PMID:25143461
- H2ax: (TS25, immunohistochemistry) PMID:31256246; (TS24, immunohistochemistry) PMID:31256246; 1 more
- Sebox: (TS28, RT-PCR) PMID:18753614; (TS28, RT-PCR) PMID:20412781
- Eif5: (TS28, RT-PCR) PMID:9746750
- Zfp148: (TS28, RT-PCR) PMID:20412781
- Ovol1: (TS28, RT-PCR) PMID:20412781
- Foxj3: (TS28, RT-PCR) PMID:20412781
- Klhl42: (TS28, RT-PCR) PMID:20412781
- Pdlim1: (TS28, RT-PCR) PMID:20412781
- Clcn4: (TS28, RT-PCR) PMID:23115349
- Cgn (cingulin): (TS28, immunohistochemistry) PMID:8325238
- Arid1a: (TS28, RT-PCR) PMID:20412781; (TS28, RT-PCR) PMID:18448678
- Spin1: (TS28, RT-PCR) PMID:23894536; (TS28, immunohistochemistry) PMID:23894536
- Bmal1: (TS28, RT-PCR) PMID:20412781
- Nsrp1: (TS28, immunohistochemistry) PMID:34037780
- Tcf7l2 (transcription factor 7 like 2, T cell specific, HMG box): (TS28, RT-PCR) PMID:20412781
- Ranbp2: (TS28, RT-PCR)
- Pds5b: (TS28, RT-PCR) PMID:20412781
- Dbf4: (TS28, RT-PCR) PMID:20412781
- Zfp236: (TS28, RT-PCR) PMID:20412781
- Casp4: (TS28, RT-PCR) PMID:10377054
- Med20: (TS28, RT-PCR) PMID:30571656; (TS28, RT-PCR)
- Dkk4: (TS28, RT-PCR) PMID:18351675
- Tet2: (TS28, RT-PCR) PMID:21321204
- Trim25 (tripartite motif-containing 25): (TS28, RT-PCR) PMID:10426580
- Adra2c (adrenergic receptor, alpha 2c): (TS28, immunohistochemistry) PMID:17636168; (TS28, RT-PCR) PMID:17636168
- Fbxl19: (TS28, RT-PCR) PMID:20412781
- Cpeb3: (TS28, western) PMID:38786074; (TS28, RT-PCR) PMID:38786074
- Aqp1: (TS28, RT-PCR) PMID:11066060
- Zmat5: (TS28, RT-PCR) PMID:20412781
- Kat2b: (TS28, RT-PCR) PMID:20412781
- Ooep: (TS28, RNA in situ) PMID:18804437
- Zfp334: (TS28, RT-PCR) PMID:20412781
- Polr3k: (TS28, RT-PCR) PMID:20412781
- Zscan12: (TS28, RT-PCR) PMID:20412781
- Bicc1: (TS28, RNA in situ) PMID:11231089
- Mir203: (TS28, RT-PCR) PMID:41811946
- Ash1l: (TS28, RT-PCR) PMID:20412781
- Tle6: (TS28, RNA in situ) PMID:18804437; (TS28, immunohistochemistry) PMID:31575650; 1 more
- Ftdc2: (TS28, RNA in situ) PMID:17567914
- Gclc: (TS28, RT-PCR) PMID:10421798
- Golga2: (TS27, immunohistochemistry) PMID:17189423
- Zfp410: (TS28, RT-PCR) PMID:20412781
- Mxd4: (TS28, RT-PCR) PMID:20412781
- Ylpm1: (TS28, RT-PCR)
- Zbtb37: (TS28, RT-PCR) PMID:20412781
- Zfp385a: (TS28, RT-PCR) PMID:20412781
- Adh7: (TS28, RT-PCR) PMID:12128098
- Ly96: (TS28, immunohistochemistry) PMID:10891475
- Dctn6: (TS28, RT-PCR)
- Zbed3: (TS27, immunohistochemistry) PMID:31575650; (TS28, immunohistochemistry) PMID:31575650
- Pomt2: (TS28, RT-PCR) PMID:24297939
- Ccm2: (TS27, immunohistochemistry) PMID:26386873; (TS28, immunohistochemistry) PMID:26386873
- Yaf2: (TS28, immunohistochemistry) PMID:27081692
- Rfx3: (TS28, RT-PCR) PMID:20412781
- Fst: (TS28, RT-PCR) PMID:7848838
- Lin28a: (TS28, RT-PCR) PMID:19022741
- Hltf: (TS28, RT-PCR) PMID:20412781
- Rest: (TS28, RT-PCR) PMID:20412781
- Brd3: (TS28, RT-PCR) PMID:20412781
- Pole4: (TS28, RT-PCR) PMID:20412781
- Tor1aip2: (TS28, RT-PCR) PMID:22871540
- Lmo1: (TS28, RT-PCR) PMID:20412781
- Zfp451: (TS28, RT-PCR) PMID:20412781
- Camk2g: (TS28, RT-PCR) PMID:19776387
- Parp1: (TS27, immunohistochemistry) PMID:23831378
- Zfr (zinc finger RNA binding protein): (TS28, RT-PCR) PMID:20412781
- Bptf: (TS28, RT-PCR) PMID:20412781
- Klf16: (TS28, RT-PCR) PMID:20412781
- Tex12: (TS25, immunohistochemistry) PMID:31453335; (TS28, RT-PCR) PMID:21690297
- Zfp438: (TS28, RT-PCR) PMID:20412781
- Smarca5: (TS28, RT-PCR) PMID:20412781; (TS28, RNA in situ) PMID:11359880
- Pias1: (TS28, RT-PCR) PMID:20412781
- Cmklr2: (TS28, RT-PCR) PMID:24589776
- Zcwpw1: (TS25, immunohistochemistry) PMID:31453335
- Cited2: (TS28, RT-PCR) PMID:20412781
- Kpna2: (TS28, RT-PCR) PMID:21479251; (TS28, RNA in situ) PMID:17452023
- Tcf4: (TS28, RT-PCR) PMID:20412781
- Fbxw21 (F-box and WD-40 domain protein 21): (TS28, RNA in situ) PMID:17567914
- Zbtb46: (TS28, RT-PCR) PMID:20412781
- Tdpoz1: (TS28, RT-PCR) PMID:11424210
- Zbtb5 (zinc finger and BTB domain containing 5): (TS28, RT-PCR) PMID:20412781
- Rybp: (TS28, immunohistochemistry) PMID:27081692
- Zkscan6: (TS28, RT-PCR) PMID:20412781
- Zbtb43: (TS28, RT-PCR) PMID:20412781
- Fzd3: (TS28, RT-PCR) PMID:18351675
- Smad7: (TS28, RT-PCR) PMID:20412781
- Id3: (TS28, RT-PCR) PMID:20412781
- Irf1: (TS28, RT-PCR) PMID:20412781
- Zfp661: (TS28, RT-PCR) PMID:20412781
- Taf6: (TS28, RT-PCR) PMID:20412781
- Nrap: (TS28, RT-PCR) PMID:20412781
- Cux1: (TS28, RT-PCR) PMID:20412781
- Zbtb7a: (TS28, RT-PCR) PMID:20412781
- Clpx: (TS28, RT-PCR)
- Timp4: (TS28, RNA in situ) PMID:12151094
- Prlr: (TS28, RT-PCR) PMID:15820039
- Zdhhc17: (TS28, RT-PCR) PMID:20412781
- Brdt: (TS28, RT-PCR) PMID:20412781
- Rcor2: (TS28, RT-PCR) PMID:20412781
- Phf13: (TS28, RT-PCR) PMID:20412781
- Lamb1: (TS28, RT-PCR) PMID:8722691
- Rb1: (TS28, RT-PCR) PMID:21519154; (TS28, western) PMID:21519154
- Pbx3 (pre B cell leukemia homeobox 3): (TS28, RT-PCR) PMID:20412781
- Cd2ap (CD2-associated protein): (TS28, immunohistochemistry) PMID:18177421
- Ska2: (TS28, RT-PCR)
- Igf2bp2: (TS28, immunohistochemistry) PMID:16049158
- Gata6: (TS28, RT-PCR) PMID:20412781; (TS28, immunohistochemistry) PMID:23769843
- Casp6 (caspase 6): (TS28, RT-PCR) PMID:10377054
- Esco2: (TS26, immunohistochemistry) PMID:22699483
- Camta1: (TS28, RT-PCR) PMID:19539053
- Dppa2: (TS28, RT-PCR) PMID:16990585
- Slc46a1 (solute carrier family 46, member 1): (TS28, RT-PCR) PMID:23904512
- Syn1: (TS27, immunohistochemistry) PMID:23769843
- Rbbp4: (TS28, immunohistochemistry) PMID:25788661
- Sohlh1: (TS22, immunohistochemistry) PMID:21079677; (TS26, immunohistochemistry) PMID:21079677; 1 more
- Gtf2h2: (TS28, RT-PCR) PMID:20412781
- Actr8: (TS28, RT-PCR)
- Mapk8ip1: (TS28, RT-PCR) PMID:11390367; (TS28, immunohistochemistry) PMID:11390367
- Clcn1: (TS28, RT-PCR) PMID:23115349
- Adrb2: (TS28, immunohistochemistry) PMID:15791602; (TS28, RT-PCR) PMID:15791602
- Cenpo: (TS28, RT-PCR)
- Trp63: (TS27, immunohistochemistry) PMID:15922574; (TS28, immunohistochemistry) PMID:15922574
- Pole3: (TS28, RT-PCR) PMID:20412781
- Elf2: (TS28, RT-PCR) PMID:20412781
- Nfil3: (TS28, RT-PCR) PMID:20412781
- Ing3 (inhibitor of growth family, member 3): (TS28, RT-PCR) PMID:20412781
- L3mbtl2: (TS28, immunohistochemistry) PMID:27081692
- Scaper: (TS28, RT-PCR) PMID:20412781
- Dpm1: (TS28, RT-PCR) PMID:20412781
- Gli3: (TS28, RT-PCR) PMID:20412781
- Sycp3: (TS26, immunohistochemistry) PMID:31256246; (TS26, immunohistochemistry) PMID:30949703; 13 more
- Etv1 (ets variant 1): (TS28, RT-PCR) PMID:20412781
- Gm45011: (TS28, RT-PCR) PMID:30550787
- Ube2i: (TS28, immunohistochemistry) PMID:15237213
- Platr4 (pluripotency associated transcript 4): (TS28, RT-PCR) PMID:36347239
- Cald1: (TS28, RT-PCR) PMID:20412781
- Wnt10b: (TS28, immunohistochemistry) PMID:18351675; (TS28, RT-PCR) PMID:18351675
- Kdm4a: (TS28, RT-PCR) PMID:19696013; (TS28, RT-PCR) PMID:20412781
- Aatf: (TS28, RT-PCR) PMID:20412781
- Wnt3: (TS28, immunohistochemistry) PMID:18351675; (TS28, RT-PCR) PMID:18351675
- Chd3: (TS28, RT-PCR) PMID:20412781
- Ndufs8: (TS28, RT-PCR)
- Bmal2: (TS28, RT-PCR) PMID:20412781
- Pias4: (TS28, RT-PCR) PMID:20412781
- Zfp207: (TS28, RT-PCR) PMID:20412781
- Otx1: (TS28, RT-PCR) PMID:20412781
- Jazf1: (TS28, RT-PCR) PMID:20412781
- Ncoa4: (TS28, immunohistochemistry) PMID:20354146
- Arid3b: (TS28, RT-PCR) PMID:20412781
- Mos (Mos proto-oncogene, serine/threonine kinase): (TS28, immunohistochemistry) PMID:9464852
- Pla2g4c: (TS28, immunohistochemistry) PMID:15950603
- Aplp1: (TS28, RT-PCR) PMID:7539437
- Mir16-1 (microRNA 16-1): (TS28, RT-PCR) PMID:22203953
- Hdac3: (TS28, immunohistochemistry) PMID:18501342; (TS28, RT-PCR) PMID:18501342; 1 more
- Sirt7: (TS28, RT-PCR) PMID:20644252
- Polr1a: (TS28, RT-PCR)
- Zar1: (TS28, RT-PCR) PMID:12539046; (TS28, immunohistochemistry) PMID:12539046
- Pabpc1l: (TS28, RNA in situ) PMID:15630085; (TS28, immunohistochemistry) PMID:30302808
- Rpain: (TS28, RT-PCR)
- Eif4a2: (TS28, RT-PCR) PMID:9746750
- Raf1: (TS28, RT-PCR) PMID:15305288
- Tcea1: (TS28, RT-PCR) PMID:20412781; (TS28, RT-PCR) PMID:23169579
- Notch2 (notch 2): (TS28, RT-PCR) PMID:15465494
- Dcun1d4: (TS28, RT-PCR) PMID:20412781
- Casp12: (TS28, RT-PCR) PMID:10377054
- Mir155: (TS28, RT-PCR) PMID:32507875
- Mapk10: (TS28, RT-PCR) PMID:15474087
- Zfp69: (TS28, RNA in situ) PMID:19539053; (TS28, RT-PCR) PMID:19539053
- Bad: (TS28, RT-PCR) PMID:10377054
- Zbtb20: (TS28, RT-PCR) PMID:20412781
- Foxp2: (TS28, RT-PCR) PMID:20412781
- Aurka: (TS28, RNA in situ) PMID:9205101
- Pcsk1: (TS28, immunohistochemistry) PMID:16163737; (TS28, RT-PCR) PMID:16163737; 1 more
- Thap4: (TS28, RT-PCR) PMID:20412781
- Setd1b: (TS28, RT-PCR) PMID:24550110
- Prdm16: (TS28, RT-PCR) PMID:20412781
- Zfp810: (TS28, RT-PCR) PMID:20412781
- Khdc1b: (TS28, immunohistochemistry) PMID:20668163
- Lef1: (TS28, immunohistochemistry) PMID:18351675; (TS28, RT-PCR) PMID:18351675
- Per3: (TS28, RT-PCR) PMID:20412781
- 2810021J22Rik (RIKEN cDNA 2810021J22 gene): (TS28, RT-PCR) PMID:20412781
- Aldh1a1: (TS28, RT-PCR) PMID:12128098
- Sdhaf2: (TS28, RT-PCR)
- Plxna1: (TS28, RT-PCR) PMID:20412781
- Wnt2: (TS28, immunohistochemistry) PMID:18351675; (TS28, RT-PCR) PMID:18351675
- Dcun1d5: (TS28, RT-PCR) PMID:20412781
- Paf1: (TS28, RT-PCR) PMID:20412781
- Ptges: (TS28, RT-PCR) PMID:12080039
- Zfp617: (TS28, RT-PCR) PMID:20412781
- Tcf12: (TS28, RT-PCR) PMID:20412781
- Ikbkg: (TS28, RT-PCR) PMID:20412781
- Kdr (kinase insert domain protein receptor): (TS25, knock-in reporter) PMID:20848132
- Mfn2: (TS28, western) PMID:16083859; (TS28, immunohistochemistry) PMID:16083859
- Kpnb1: (TS28, immunohistochemistry) PMID:26399853
- Diablo: (TS28, RT-PCR) PMID:15709158; (TS28, immunohistochemistry) PMID:15709158
- Gbx2: (TS28, RNA in situ) PMID:8601031; (TS28, RT-PCR) PMID:20412781
- Gnai1: (TS28, immunohistochemistry) PMID:26062014
- Zfp110: (TS28, RT-PCR) PMID:20412781
- Lep: (TS28, immunohistochemistry) PMID:9464852; (TS28, western) PMID:9464852
- Nop2: (TS28, RT-PCR) PMID:26632338; (TS28, immunohistochemistry) PMID:26632338
- Dido1: (TS28, RT-PCR) PMID:20412781
- Aurkc: (TS28, RNA in situ); (TS28, RT-PCR) PMID:21690297
- Slbp: (TS28, western) PMID:19298784; (TS28, RT-PCR) PMID:19298784
- Zfp830: (TS28, RT-PCR) PMID:20412781
- Tfap2a: (TS28, RT-PCR) PMID:20412781
- Folr2: (TS28, immunohistochemistry) PMID:27122634; (TS28, western) PMID:27122634; 1 more
- Mocs2: (TS28, knock-in reporter) PMID:27138983
- Bmp2: (TS26, immunohistochemistry) PMID:35639639; (TS28, immunohistochemistry) PMID:33614644
- Dpf3: (TS28, RT-PCR) PMID:20412781
- Mlx: (TS28, RT-PCR) PMID:20412781
- Rela: (TS28, western) PMID:10330116; (TS28, RT-PCR) PMID:20412781
- Hmga1: (TS28, RT-PCR) PMID:20412781
- Acvr2b (activin receptor IIB): (TS28, northern) PMID:7748787; (TS28, RT-PCR); 1 more
- Phf2: (TS28, RT-PCR) PMID:20412781
- Grhl1: (TS28, RT-PCR) PMID:20412781
- Zfp219: (TS28, RT-PCR) PMID:20412781
- Zfp866: (TS28, RT-PCR) PMID:20412781
- Orc6: (TS28, RT-PCR)
- Dpf2: (TS28, RT-PCR) PMID:20412781
- Pias3: (TS28, RT-PCR) PMID:20412781
- Zdhhc5 (zinc finger, DHHC domain containing 5): (TS28, RT-PCR) PMID:20412781
- Amfr: (TS28, RNA in situ) PMID:19539053; (TS28, RT-PCR) PMID:19539053
- Stat3: (TS28, western) PMID:9464852; (TS28, immunohistochemistry) PMID:20807801; 4 more
- Itga6: (TS28, RT-PCR) PMID:7583004
- Xrcc6: (TS28, RT-PCR) PMID:20412781
- Rad51: (TS25, immunohistochemistry) PMID:31453335
- Patz1: (TS28, RT-PCR) PMID:20412781
- Zscan10: (TS28, RT-PCR) PMID:16971461
- Sirt1: (TS28, RT-PCR) PMID:20644252
- Kdm5b: (TS28, RT-PCR) PMID:20412781
- Ccndbp1: (TS28, RT-PCR) PMID:9186056; (TS28, RNA in situ) PMID:9186056
- Hpn: (TS27, immunohistochemistry) PMID:35639639
- Tex15: (TS28, RT-PCR) PMID:21690297
- Hes6: (TS28, RT-PCR) PMID:20412781
- Polr1d: (TS28, RT-PCR) PMID:33022126; (TS28, RT-PCR)
- Ddx3x: (TS28, RT-PCR) PMID:8948440
- Ctcf: (TS28, RT-PCR) PMID:20412781
- Usp9x: (TS28, immunohistochemistry) PMID:14516667; (TS28, RNA in situ) PMID:14516667
- Klf7: (TS28, RT-PCR) PMID:20412781
- Jrk: (TS28, RT-PCR) PMID:20412781
- Eif4ebp1: (TS28, western) PMID:33052068
- Eif4e1b: (TS28, RT-PCR) PMID:17015433
- Foxp1: (TS28, RT-PCR) PMID:20412781
- Gatad2b: (TS28, RT-PCR) PMID:20412781
- Kcmf1: (TS28, RT-PCR) PMID:20412781
- Trim28: (TS28, RT-PCR) PMID:20412781
- Tap1 (transporter 1, ATP-binding cassette, sub-family B (MDR/TAP)): (TS28, immunohistochemistry) PMID:9764360
- Wnt2b: (TS28, RT-PCR) PMID:18351675
- Tcea2: (TS28, RT-PCR) PMID:23169579
- Plagl2: (TS28, RT-PCR) PMID:20412781
- Nr5a2 (nuclear receptor subfamily 5, group A, member 2): (TS27, RNA in situ) PMID:16003771; (TS28, RT-PCR) PMID:20412781
- Wnt5a: (TS28, RT-PCR) PMID:18351675; (TS28, immunohistochemistry) PMID:18351675
- Zfp592: (TS28, RT-PCR) PMID:20412781
- Syce1: (TS28, western) PMID:21690297; (TS28, RT-PCR) PMID:21690297
- Lcorl: (TS28, RT-PCR) PMID:20412781
- Dkk1: (TS28, immunohistochemistry) PMID:18351675
- Lcor: (TS28, RT-PCR) PMID:20412781
- Numa1: (TS28, immunohistochemistry) PMID:26062014
- Mtf1: (TS28, RT-PCR) PMID:20412781
- Rara: (TS28, RT-PCR) PMID:20412781
- Fzd10: (TS28, RT-PCR) PMID:18351675
- Smad2: (TS28, RT-PCR) PMID:20412781; (TS28, RT-PCR) PMID:32507875
- Creb3: (TS28, RT-PCR) PMID:20412781
- Fgf10: (TS28, RT-PCR) PMID:16470835
- Pbx4: (TS28, RT-PCR) PMID:20412781
- Zfp623: (TS28, RT-PCR) PMID:20412781
- Ddx59: (TS28, RT-PCR)
- Klf2: (TS28, RT-PCR) PMID:20412781
- Ubp1: (TS28, RT-PCR) PMID:20412781
- Sod1: (TS28, RT-PCR) PMID:10421798
- Cbx2: (TS28, RT-PCR) PMID:20412781
- A430033K04Rik: (TS28, RT-PCR) PMID:20412781
- Ankfy1 (ankyrin repeat and FYVE domain containing 1): (TS28, RT-PCR) PMID:20412781
- Smarcc1: (TS28, RT-PCR) PMID:20412781
- Cdin1: (TS28, RT-PCR)
- Hivep3: (TS28, RT-PCR) PMID:20412781
- Myc: (TS28, RT-PCR) PMID:20412781
- Ets2: (TS28, RT-PCR) PMID:20412781
- Creb3l2: (TS28, RT-PCR) PMID:20412781
- Terf1: (TS28, RT-PCR) PMID:20412781
- Dip2a: (TS28, knock-in reporter) PMID:26605542
- Zfp426: (TS28, RT-PCR) PMID:20412781
- Smarcd1: (TS28, RT-PCR) PMID:20412781
- Gtsf2: (TS28, RT-PCR) PMID:17919994
- Ctnnb1: (TS28, RT-PCR) PMID:20412781; (TS28, RT-PCR) PMID:18351675
- Vim: (TS28, RT-PCR) PMID:12128098
- Rdh5: (TS28, RT-PCR) PMID:12128098
- Stat2: (TS28, RT-PCR) PMID:20412781
- Zc3h4: (TS28, RT-PCR) PMID:33246328
- Mad2l2: (TS28, RT-PCR) PMID:21690297; (TS28, RNA in situ) PMID:23463509
- Nfkbiz: (TS28, RT-PCR) PMID:20412781
- Zdbf2: (TS28, RT-PCR) PMID:24589776
- Washc4: (TS28, RT-PCR)
- Wnt4: (TS28, RT-PCR) PMID:18351675; (TS25, immunohistochemistry) PMID:27013242; 2 more
- Melk: (TS28, RNA in situ) PMID:10417823
- Esrrb: (TS28, RT-PCR) PMID:20412781
- Tcf21: (TS28, RNA in situ) PMID:11287187
- Zmpste24: (TS28, RT-PCR) PMID:12493692
- Pabpc2: (TS28, RT-PCR) PMID:9883581
- Suv39h1: (TS28, RT-PCR) PMID:17015433
- Zfp143: (TS28, RT-PCR) PMID:20412781
- Bach2 (BTB and CNC homology, basic leucine zipper transcription factor 2): (TS28, RT-PCR) PMID:20412781
- Notch1: (TS28, RT-PCR) PMID:15465494
- Spdya: (TS28, RT-PCR) PMID:23894536
- Rps6: (TS28, western) PMID:33052068
- Tox: (TS28, RT-PCR) PMID:20412781
- Cox6b1 (cytochrome c oxidase, subunit 6B1): (TS28, RT-PCR) PMID:16291927
- Zdhhc14: (TS28, RT-PCR) PMID:20412781
- Zbtb7b: (TS28, RT-PCR) PMID:20412781
- Zdhhc24: (TS28, RT-PCR) PMID:20412781
- Mapk9: (TS28, RT-PCR) PMID:15474087
- Siah1a: (TS28, immunohistochemistry) PMID:22132158; (TS28, western) PMID:22132158; 1 more
- Tead3: (TS28, RT-PCR) PMID:9169843
- Eif1a: (TS28, RT-PCR) PMID:9746750
- Dmtf1: (TS28, RT-PCR) PMID:20412781
- Lcp1: (TS28, immunohistochemistry) PMID:2686960
- Ahctf1: (TS28, RT-PCR) PMID:20412781
- Wbp4: (TS28, RT-PCR) PMID:20412781
- Jak3: (TS27, immunohistochemistry) PMID:29242197; (TS25, immunohistochemistry) PMID:29242197
- Tead1: (TS28, RT-PCR) PMID:9169843; (TS28, RT-PCR) PMID:20412781
- Cers5: (TS28, RT-PCR) PMID:20412781
- Kpna7: (TS28, RT-PCR) PMID:21479251
- Eif4enif1: (TS28, immunohistochemistry) PMID:16343815; (TS28, RNA in situ) PMID:16343815
- Gabpa: (TS28, RT-PCR) PMID:20412781
- Zc3h8: (TS28, RT-PCR) PMID:20412781
- Zc3hav1: (TS28, RT-PCR) PMID:20412781
- Ascl2: (TS28, RNA in situ) PMID:9622625
- Arid2: (TS28, RT-PCR) PMID:20412781
- Mageb4: (TS28, immunohistochemistry) PMID:10706124
- Stk31: (TS28, immunohistochemistry) PMID:26362258
- Lhx8: (TS21, immunohistochemistry) PMID:22796561; (TS25, RT-PCR) PMID:22796561; 7 more
- Ing4: (TS28, RT-PCR) PMID:20412781
- Gpsm2: (TS28, immunohistochemistry) PMID:26062014
- Aqp9: (TS28, RT-PCR) PMID:11066060
- Hmbox1: (TS28, RT-PCR) PMID:20412781
- Zfp322a: (TS28, RT-PCR) PMID:20412781
- Dll3: (TS28, RT-PCR) PMID:15465494
- Bpgm: (TS28, RT-PCR) PMID:12493692
- Emg1: (TS28, RNA in situ) PMID:20858271
- Limk1: (TS28, RT-PCR) PMID:20412781
- Zfp398: (TS28, RT-PCR) PMID:20412781
- Foxm1: (TS28, RT-PCR) PMID:20412781
- Zkscan3: (TS28, RT-PCR) PMID:20412781
- Gata2: (TS27, immunohistochemistry) PMID:35639639; (TS28, RT-PCR) PMID:20412781; 2 more
- Jmjd4: (TS28, RT-PCR) PMID:20412781
- Hmgn5: (TS28, RT-PCR) PMID:20412781
- Camkk2: (TS28, RT-PCR) PMID:19776387
- Gsk3a: (TS28, western) PMID:16941690
- Psmc4: (TS28, immunohistochemistry) PMID:15237213; (TS28, RT-PCR) PMID:15237213
- Igf2bp3 (insulin-like growth factor 2 mRNA binding protein 3): (TS28, immunohistochemistry) PMID:16049158
- Dnmt3l: (TS28, immunohistochemistry) PMID:23293288; (TS28, RT-PCR) PMID:23293288; 1 more
- Tacc3: (TS28, RT-PCR) PMID:15237213
- Nanog: (TS28, RT-PCR) PMID:18448678
- Pabpc1: (TS28, northern) PMID:9883581; (TS28, immunohistochemistry) PMID:30302808; 1 more
- Stau1: (TS28, western) PMID:18585410
- Kdm3b: (TS28, RT-PCR) PMID:20412781
- Smarca2: (TS28, RT-PCR) PMID:20412781
- Pold2 (polymerase (DNA directed), delta 2, regulatory subunit): (TS28, RT-PCR)
- Lrp5: (TS28, RT-PCR) PMID:18351675; (TS28, immunohistochemistry) PMID:18351675
- Gtf2a1: (TS28, RT-PCR) PMID:20412781; (TS28, RNA in situ) PMID:16412700
- Tpk1: (TS28, RT-PCR)
- Tef: (TS28, RT-PCR) PMID:20412781
- Hsf1: (TS28, RT-PCR) PMID:20412781; (TS28, RT-PCR) PMID:21690297
- Glis2: (TS28, RT-PCR) PMID:20412781
- Sycp1: (TS25, immunohistochemistry) PMID:30949703; (TS25, immunohistochemistry) PMID:29329290; 7 more
- Spic: (TS28, RT-PCR) PMID:20412781
- Zc2hc1a (zinc finger, C2HC-type containing 1A): (TS28, RT-PCR) PMID:20412781
- Rbak: (TS28, RT-PCR) PMID:20412781
- Smarce1: (TS28, RT-PCR) PMID:20412781
- Lgals4: (TS28, RT-PCR) PMID:16786157
- Zfp609: (TS28, RT-PCR) PMID:20412781
- Uhrf1: (TS28, RT-PCR) PMID:20412781
- Spag1: (TS28, immunohistochemistry) PMID:27053660
- Tfdp1: (TS28, RT-PCR) PMID:20412781
- Zdhhc16: (TS28, RT-PCR) PMID:20412781
- Sf3b2: (TS28, RT-PCR) PMID:20412781
- Prdm4: (TS28, RT-PCR) PMID:20412781; (TS28, RNA in situ) PMID:23918801
- Mga: (TS28, RT-PCR) PMID:20412781
- Spo11: (TS22, RNA in situ) PMID:10534402
- Lasp1: (TS28, RT-PCR) PMID:20412781
- Dkk3: (TS28, immunohistochemistry) PMID:18351675; (TS28, RT-PCR) PMID:18351675
- Onecut1: (TS28, RT-PCR) PMID:20412781
- Wnt5b: (TS28, RT-PCR) PMID:18351675
- Tcea3: (TS28, RT-PCR) PMID:23169579; (TS28, RT-PCR) PMID:20412781
- Oog1: (TS28, immunohistochemistry) PMID:12890732; (TS28, RNA in situ) PMID:12890732; 2 more
- Tes: (TS28, RT-PCR) PMID:20412781
- Hif1a: (TS28, RT-PCR) PMID:20412781; (TS28, immunohistochemistry) PMID:27148974
- E2f6: (TS28, RT-PCR) PMID:20412781
- Lamc1: (TS28, RT-PCR) PMID:8722691
